Signature: Lung_Mikkonen10_12genes
Species: Homo sapiens
Database: GeneSigDB
Description: Table S6a: Enrichment of gene ontology (GO) categories for up-regulated genes in A549 cells upon T treatment for 24 h. The GO categories are shown for transcripts that were differentially expressed (fold-change >1.8  t-test p value <0.05).
Tissue: Lung
Study organism: Human
Platform: Agilent_HumanGenome
Source paper: PMID 20035825, TableS6a1

Genes (7):
SYT9, SYT5, CYP2E1, SERINC2, CYP7A1, CYP1A1, PLA2G3
